Organism: Mus musculus
Source: miEAA, miRTarBase mature

microRNAs (3):
mmu-miR-344d-3p, mmu-miR-344e-3p, mmu-miR-410-3p

microRNA set: Synpr
